Organism: Macaca mulatta
Source: Gene Ontology annotations
Aspect: biological process
Evidence codes: IEA electronic annotation

Genes annotated directly (1):
- SCN11A (sodium voltage-gated channel alpha subunit 11): involved in, IEA

GO term: thermosensory behavior
Behavior that is dependent upon the sensation of temperature.
Identifier: GO:0040040
Synonyms: behavioral response to temperature stimulus; behavioural response to temperature stimulus; thermosensory behaviour
Parent terms: is a behavior; is a response to temperature stimulus
